Organism: Homo sapiens
Source: Harmonizome
Significance values for all gene-SNP pairs testing likelihood that SNP affects gene expression

## chr8_58418657_T_C_b38
SNP on Chromosome 8 (Genotype Tissue Expression, rs12681594)
Genes: UBXN2B

## chr2_27396182_C_G_b38
SNP on Chromosome 2 (Genotype Tissue Expression, rs1083864)
Genes: NRBP1

## chr2_213154257_C_G_b38
SNP on Chromosome 2 (Genotype Tissue Expression, rs62189580)
Genes: IKZF2

## chr17_50508142_TC_T_b38
SNP on Chromosome 17 (Genotype Tissue Expression)
Genes: MYCBPAP

## chr7_150337095_T_C_b38
SNP on Chromosome 7 (Genotype Tissue Expression, rs3735170)
Genes: RARRES2, LRRC61

## chr1_84883501_T_C_b38
SNP on Chromosome 1 (Genotype Tissue Expression, rs10493758)
Genes: LPAR3

## chr2_130201742_G_A_b38
SNP on Chromosome 2 (Genotype Tissue Expression, rs11889398)
Genes: MZT2B

## chr6_32659664_A_C_b38
SNP on Chromosome 6 (Genotype Tissue Expression, rs9273427)
Genes: HLA-DQB2

## chr4_177441156_A_ACACTTCAAGCAT_b38
SNP on Chromosome 4 (Genotype Tissue Expression, rs6148810)
Genes: AGA

## chr4_76133398_T_C_b38
SNP on Chromosome 4 (Genotype Tissue Expression, rs11735958)
Genes: NUP54

## chr7_100307702_C_T_b38
SNP on Chromosome 7 (Genotype Tissue Expression, rs111312383)
Genes: PILRB, PILRA

## chr19_5891041_T_C_b38
SNP on Chromosome 19 (Genotype Tissue Expression, rs12972385)
Genes: CADPS

## chr16_4475264_C_T_b38
SNP on Chromosome 16 (Genotype Tissue Expression, rs4786500)
Genes: NMRAL1

## chr2_113843665_T_C_b38
SNP on Chromosome 2 (Genotype Tissue Expression, rs1028246)
Genes: SLC35F5, ACTR3

## chr2_54710432_C_T_b38
SNP on Chromosome 2 (Genotype Tissue Expression, rs6751751)
Genes: EML6

## chr19_1009366_T_A_b38
SNP on Chromosome 19 (Genotype Tissue Expression, rs10417824)
Genes: GRIN3B

## chr16_11325161_C_T_b38
SNP on Chromosome 16 (Genotype Tissue Expression, rs11649073)
Genes: RMI2

## chr7_1074376_C_T_b38
SNP on Chromosome 7 (Genotype Tissue Expression, rs80212261)
Genes: CYP2W1

## chr16_11932632_C_T_b38
SNP on Chromosome 16 (Genotype Tissue Expression, rs71385124)
Genes: GSPT1

## chr2_233039712_G_GA_b38
SNP on Chromosome 2 (Genotype Tissue Expression, rs59028961)
Genes: NGEF, INPP5D

## chr7_5194446_T_C_b38
SNP on Chromosome 7 (Genotype Tissue Expression, rs13244317)
Genes: WIPI2

## chr7_74083639_C_T_b38
SNP on Chromosome 7 (Genotype Tissue Expression, rs146777179)
Genes: LIMK1

## chr7_44436151_C_T_b38
SNP on Chromosome 7 (Genotype Tissue Expression, rs10246651)
Genes: NUDCD3

## chr4_16035461_C_G_b38
SNP on Chromosome 4 (Genotype Tissue Expression, rs2292804)
Genes: PROM1, TAPT1

## chr19_6766374_T_TC_b38
SNP on Chromosome 19 (Genotype Tissue Expression, rs3837942)
Genes: SH2D3A

## chr1_74209702_A_G_b38
SNP on Chromosome 1 (Genotype Tissue Expression, rs581353)
Genes: FPGT

## chr2_237779632_C_T_b38
SNP on Chromosome 2 (Genotype Tissue Expression, rs2117363)
Genes: RBM44

## chr19_6436293_T_C_b38
SNP on Chromosome 19 (Genotype Tissue Expression, rs2860182)
Genes: SLC25A41

## chr4_2964187_C_A_b38
SNP on Chromosome 4 (Genotype Tissue Expression, rs10030130)
Genes: GRK4

## chr2_75709850_C_G_b38
SNP on Chromosome 2 (Genotype Tissue Expression, rs6761400)
Genes: GCFC2


Collection: GTEx eQTL 2025
